# regulation of pentose-phosphate shunt

Organism: Danio rerio
Source: Gene Ontology annotations
Aspect: biological process
Evidence codes: IBA biological aspect of ancestor

Any process that modulates the frequency, rate or extent of the pentose-phosphate shunt, the process in which glucose is oxidized, coupled to NADPH synthesis.

Genes annotated directly (2):
- tigara (TP53 induced glycolysis regulatory phosphatase a): involved in, IBA
- tigarb (TP53 induced glycolysis regulatory phosphatase b): involved in, IBA

Identifier: GO:0043456
Synonyms: regulation of pentose phosphate pathway; regulation of pentose phosphate shunt; regulation of pentose-phosphate pathway
Parent terms: is a regulation of generation of precursor metabolites and energy; is a regulation of carbohydrate catabolic process; is a regulation of NADP metabolic process
Regulates: regulates pentose-phosphate shunt
